# endoplasmic reticulum organization

Organism: Homo sapiens
Source: Harmonizome dataset GO Biological Process Annotations 2025
Set type: biological process
Association: gene-biological process associations from curated gene annotations
Measurement: association by literature curation

A process that is carried out at the cellular level which results in the assembly, arrangement of constituent parts, or disassembly of the endoplasmic reticulum. (Gene Ontology, GO_0007029)

Genes (56):
ATL2, ATL3, BCL11B, BNIP1, CAMLG, CAV2, CCDC47, DMTN, DNM1L, DOP1B, EIF2AK3, GAK, GET1, GET3, GET4, JAGN1, LNPK, LPCAT3, LRRK2, MAPK15, MIA3, RAB10, RAB18, REEP1, REEP2,
REEP3, REEP4, REEP5, REEP6, RETREG3, RNF112, RTN3, RTN4, SEC16A, SEC16B, SEC31A, SEC31B, SEC61A1, SHTN1, SMPD4, SPTSSB, STEEP1, STX18, TMCC1, TMEM170A, TMEM33, TOR1AIP2, TOR1B, TRAM1, TRAM1L1,
TRAM2, TRDN, VAPA, VAPB, VCPIP1, WDR83OS

Link: http://amigo.geneontology.org/amigo/term/GO:0007029
